Quercus ilex: curated Gene Ontology annotations
Source: UniProt-GOA
Evidence codes: EXP inferred from experiment

myrcene synthase activity (molecular function, GO:0050551)
- Q93X23 (Myrcene synthase, chloroplastic): enables, EXP PMID:11683887
